Relations of Homo sapiens AP4M1 in MSigDB transcription factor motif sets, through Pathway Commons

AP4M1 has its expression controlled by E2F1; E2F4; ELK1; FOXC1; FOXF2; FOXO1; FOXO3; FOXO4; GTF2A1; GTF2A2; LEF1; NR3C1; RB1; SP1; SRY; TCF3; TFDP1; TFDP2.